Mfsd4a
Mus musculus, miEAA, miRTarBase mature

microRNAs (7):
mmu-miR-1839-5p mmu-miR-1967 mmu-miR-196a-5p mmu-miR-196b-5p mmu-miR-298-5p mmu-miR-320-3p mmu-miR-709
